Organism: Homo sapiens
Source: Alliance of Genome Resources disease annotations
Evidence codes: IAGP association of genotype and phenotype

Associated genes (1):
- FGFR3 (fibroblast growth factor receptor 3): implicated, IAGP PMID:7493034; IAGP

Disease: Crouzon syndrome-acanthosis nigricans syndrome
A syndrome characterized by Crouzon-like features, premature synostosis of cranial sutures, and acanthosis nigricans that has material basis in heterozygous missense mutation in the FGFR3 gene on chromosome 4p16.
Identifier: DOID:0111161
Synonyms: CAN; Crouzon-dermoskeletal syndrome; Crouzonodermoskeletal Syndrome; Crouzon syndrome with acanthosis nigricans
Parent terms: is a autosomal dominant disease; is a syndrome; is a Crouzon syndrome; is a acanthosis nigricans
